microRNA set: Brain Development
Species: Homo sapiens
Database: miEAA, TAM Function precursor

microRNAs (36):
hsa-mir-10b, hsa-mir-29c, hsa-mir-9-3, hsa-mir-135b, hsa-mir-17, hsa-mir-103b-1, hsa-mir-1911, hsa-mir-192, hsa-mir-103a-2, hsa-mir-128-2, hsa-mir-222, hsa-mir-103b-2, hsa-mir-326, hsa-mir-103a-1, hsa-mir-184, hsa-mir-106b, hsa-mir-10a, hsa-mir-9-1, hsa-mir-191, hsa-mir-135a-2, hsa-mir-323b, hsa-mir-20a, hsa-mir-128-1, hsa-mir-323a, hsa-mir-221,
hsa-mir-155, hsa-mir-9-2, hsa-mir-124-3, hsa-mir-135a-1, hsa-mir-218-1, hsa-mir-218-2, hsa-mir-124-1, hsa-mir-106a, hsa-mir-124-2, hsa-mir-133b, hsa-mir-134
